Transcription factor: ZNF394 (zinc finger protein 394)
Species: Homo sapiens
Database: ChEA3, ARCHS4 co-expression library
Content: the 300 genes whose expression follows the factor's most closely across public RNA-seq samples

Co-expressed genes (300):
B2M, HECA, RHOH, CYTIP, CD53, HLA-E, RASSF5, GMFG, CDC42BPB, JUNB, ISG20, ACAP1, PNRC1, ZNF101, CYTH1, BTG1, WHAMM, ARHGAP15, NFE2L1, ARHGDIB, RNF125, PTPRC, ELF1, HCLS1, DAZAP2,
SLFN12L, DAB2IP, PTPRCAP, YWHAG, LAPTM5, PRAMEF9, IL10RA, CTNNA1, CD48, YWHAE, ANKRD44, IKZF1, APP, ZNF664, PRAMEF15, ZSCAN5B, CYLD, CSRNP1, P2RY8, CXCR4, TMC8, P2RX4, SP110, TPRX1, HDLBP,
PRAMEF19, UBASH3A, IL16, PRAMEF5, CLEC2B, TNFAIP3, LAT, CDC42SE2, DUXA, LCP2, ZIM3, IRF1, MAP4, RCSD1, RAD23B, TSC22D3, DOCK2, LIMD2, CD37, INPP5D, FCAR, EIF1, PIK3IP1, RNF166, PLEK,
ARHGAP45, STK4, SP100, NLRC3, STK17B, RNF149, HNRNPCL3, TBC1D10C, NCKAP1, CYTH4, SAMSN1, CD5, PRAMEF22, IPO7, PARVG, OSER1, RILPL2, PSMB10, DOCK8, TEAD1, GPSM3, CCDC88B, CD247, KLF2, STK10,
HELB, KLF6, EMP3, ARID5A, FYB1, HMGN1P5, CNOT12, GNB1, P2RY10, TPRX2, GANAB, CD6, LY9, PTPN6, CASP8, ATN1, PSMB8, TRIM22, IL2RG, YPEL5, PTPRF, TRAF3IP3, RASGRP2, PRAMEF4, HLA-H,
CD28, NLGN2, PRAMEF6, TNFAIP8, PLAC8, TAGAP, RBM19, IL12RB1, PRAMEF25, RAC2, SREBF2, SCRN1, PSMB9, ZAP70, ZNF735, RHOG, AP2B1, PCED1B, DAG1, MYO1G, ARHGAP35, OR52B3P, ZC3H12D, FAM168B, EVI2B,
SASH3, CORO7, ZBP1, FLT3LG, GSTK1, DEF6, NDST1, CD3E, AKNA, EPC1, CLSTN1, ZFP36, CANX, PKP4, AGAP1, ADGRE5, PRAMEF11, ARF3, JPT2, FGD3, PRAMEF18, IRF9, ICAM3, LARP1, SRGN,
SLC25A45, BIN2, TRAT1, TNPO2, CRLF3, ABL1, SEPTIN8, BTN3A1, HYAL4, LCP1, LSP1, LAMC1, KIF1C, TUBB, CD52, BCL2L2, FKBP10, PIK3R5, ITGAL, CLTC, ACLY, NACC1, HDGF, RASAL3, C5AR2,
XAF1, ERN1, BCAR1, B4GALT2, APBB1IP, NT5DC2, NFKBIZ, PELI1, GIMAP1, VTI1A, TRBC2, RBFOX2, RTN4, PPHLN1, MLEC, FCMR, CKAP5, ARHGAP30, NFKBIA, MAP4K1, ARHGAP4, SERTAD1, STX11, RIN3, EIF4G1,
NUBP1, MTSS2, ARRDC2, AKAP13, AOAH, TSPAN9, CLN3, TAP1, RRN3P1, GFOD2, GIMAP5, PTMS, SELL, SSRP1, ITK, TRIM38, GZMM, SERPINH1, PSTPIP1, RCN1, C1DP4, HCST, ANKRD13D, MFNG, NLRP12,
FOXR1, OTULIN, SLC39A7, MTMR14, TNFRSF1B, RPL7P46, KPNB1, AP4S1, SPN, FMNL1, PPP1R15A, KHDC1P1, EMB, SP140L, GVINP1, LAMB1, VDAC1, MEGF8, JAK3, GNG12, CTNND1, CLIC4, CCNDBP1, IPO5, AK4P5,
SELPLG, PTPRK, UBXN11, SEPTIN1, GIMAP2, RASSF1, CEP170B, NUCKS1, SEPTIN10, HBP1, SP140, WIPF1, GBP2, ZC3H7B, CNOT6L, MYO1C, SH2D1A, MYH10, ATF7IP2, IL7R, ICAM2, PTPA, DCTN1, IGSF6, LCK
